Organism: Homo sapiens
Source: Gene Ontology annotations
Aspect: molecular function
Evidence codes: EXP inferred from experiment; IDA direct assay; IEA electronic annotation

Genes annotated directly (1):
- CYGB (cytoglobin): enables, EXP PMID:20511233; IDA PMID:20511233; IDA PMID:28393874; IDA PMID:28671819; 1 more

GO term: nitric oxide dioxygenase activity, heme protein as donor
Catalysis of the reaction: Fe(II)-heme b-[protein] + nitric oxide + O2 = Fe(III)-heme b-[protein] + nitrate.
Identifier: GO:0141118
Parent terms: is a oxidoreductase activity, acting on a heme group of donors
